Organism: Mus musculus
Source: miEAA, GO Annotations indirect mature

microRNAs (12):
mmu-miR-292a-5p, mmu-miR-10b-5p, mmu-miR-1955-5p, mmu-miR-3090-3p, mmu-miR-339-5p, mmu-miR-136-5p, mmu-miR-24-3p, mmu-miR-26a-5p, mmu-miR-290a-5p, mmu-miR-10a-5p, mmu-miR-149-5p, mmu-miR-504-5p

microRNA set: kinesin II complex (GO:0016939)
